Gene set: Human betaherpesvirus 5 DNA polymerase catalytic subunit (gene: UL54)
Species: Homo sapiens
Database: Enrichr library Virus-Host PPI P-HIPSTer 2020
Set type: human proteins that interact, or are predicted to interact, with a virus or viral protein
Resource: http://phipster.org/

Genes (25):
- APP (amyloid beta precursor protein)
- ATM (ATM serine/threonine kinase)
- BAG3 (BAG cochaperone 3)
- BRCA1 (BRCA1 DNA repair associated)
- CTNNB1 (catenin beta 1)
- ELAVL1 (ELAV like RNA binding protein 1)
- EP300 (EP300 lysine acetyltransferase)
- ESR1 (estrogen receptor 1)
- FN1 (fibronectin 1)
- GRB2 (growth factor receptor bound protein 2)
- HSPA4 (heat shock protein family A (Hsp70) member 4)
- HSPA5 (heat shock protein family A (Hsp70) member 5)
- HSPA8 (heat shock protein family A (Hsp70) member 8)
- SFN (stratifin)
- SRC (SRC proto-oncogene, non-receptor tyrosine kinase)
- STAT3 (signal transducer and activator of transcription 3)
- UBC (ubiquitin C)
- UBD (ubiquitin like modifier D)
- VARS1 (valyl-tRNA synthetase 1)
- YWHAB (tyrosine 3-monooxygenase/tryptophan 5-monooxygenase activation protein beta)
- YWHAE (tyrosine 3-monooxygenase/tryptophan 5-monooxygenase activation protein epsilon)
- YWHAG (tyrosine 3-monooxygenase/tryptophan 5-monooxygenase activation protein gamma)
- YWHAH (tyrosine 3-monooxygenase/tryptophan 5-monooxygenase activation protein eta)
- YWHAQ (tyrosine 3-monooxygenase/tryptophan 5-monooxygenase activation protein theta)
- YWHAZ (tyrosine 3-monooxygenase/tryptophan 5-monooxygenase activation protein zeta)
